Artery - Aorta Female 70-79
Homo sapiens, Enrichr library GTEx Tissues V8 2023

Set type: genes expressed above or below average in a tissue or tissue sample
Resource: https://gtexportal.org/home/

Up-regulated or higher (100):
ACAN AEBP1 ANKRD6 ANO1 ANTXR1 ART4 ASPN ATP10A AVEN BGN C1QTNF8 C8orf34 CA5B CDH13 CLEC18A COL21A1 COL8A1 COL8A2 CPXM2 CRIP1 CRISPLD1 CRYBB3 CTAG1A CTAG1B EFEMP1
ELN ENG FAM156B FAM180A FBLIM1 FBLN5 FBXO42 FMO2 FMOD FRZB GAS6 GDF7 GEM GNRH1 HAPLN3 HAUS7 HMCN1 ID3 IER5L IGFBP2 IGFBP7 ITGA10 ITGA11 ITGA8 ITGB5
ITGBL1 KALRN KCNK15 LIMS3 LIMS4 LOXL1 LTBP2 LTBP3 MAGEA2B MEGF6 MFGE8 MGP MRAP2 MYH10 MYH9 MYO1D NAV1 NAV2 NHS NOX4 NPR1 NXPH3 OGN OMD PDGFA
PKD2 PLS3 PRDM16 PRDM6 PRELP PRKG1 PTGIS PXDC1 SCARA3 SCARF2 SMOC2 ST6GAL2 STAC SUGCT SULF1 SUSD5 TBXA2R THBS2 TINAGL1 TNFRSF11B TPH1 USP35 VCAN WWP2 ZNF385D
